Organism: Dictyostelium discoideum
Source: Gene Ontology annotations
Aspect: cellular component
Evidence codes: IBA biological aspect of ancestor; IEA electronic annotation

Genes annotated directly (3):
- DDB_G0284973 (hypothetical protein): part of, IEA; IBA
- DDB_G0285655 (hypothetical protein): part of, IEA; IBA
- DDB_G0287445 (hypothetical protein): part of, IBA

GO term: EARP complex
A quatrefoil tethering complex required for endocytic recycling.
Identifier: GO:1990745
Parent terms: is a protein-containing complex; part of recycling endosome
